Organism: Homo sapiens
Source: DisGeNET, curated associations
Class: Disease or Syndrome

Associated genes (5):
- COL8A2 (collagen type VIII alpha 2 chain): score 0.60; ORPHANET; 1 papers
- ZEB1 (zinc finger E-box binding homeobox 1): score 0.60; GENOMICS_ENGLAND, ORPHANET; 1 papers
- TCF4 (transcription factor 4): score 0.50; ORPHANET; 1 papers
- SLC4A11 (solute carrier family 4 member 11): score 0.40; ORPHANET; 1 papers
- AGBL1 (AGBL carboxypeptidase 1): score 0.32; ORPHANET; 1 papers

Disease: Fuchs Endothelial Dystrophy
UMLS: C0016781
